microRNA set: ADP binding
Species: Mus musculus
Database: miEAA, miRPathDB GO Molecular function mature

microRNAs (1):
- mmu-miR-33-5p
